# nuclear ubiquitin ligase complex (GO:0000152)

Organism: Danio rerio
Source: FishEnrichr library GO Cellular Component 2018
Set type: genes annotated to a Gene Ontology cellular component

Genes (20):
- rnf7 (ring finger protein 7)
- ube2s (ubiquitin-conjugating enzyme E2S)
- phc2a (polyhomeotic homolog 2a (Drosophila))
- rnf2 (ring finger protein 2)
- anapc15 (anaphase promoting complex subunit 15)
- pcgf5b (polycomb group ring finger 5b)
- anapc11 (APC11 anaphase promoting complex subunit 11 homolog (yeast))
- cdc26 (cell division cycle 26 homolog)
- anapc2 (anaphase promoting complex subunit 2)
- rbx1 (ring-box 1, E3 ubiquitin protein ligase)
- bmi1a (BMI1 proto-oncogene, polycomb ring finger a)
- pcgf6 (polycomb group ring finger 6)
- anapc1 (anaphase promoting complex subunit 1)
- anapc5 (anaphase promoting complex subunit 5)
- pcgf5a (polycomb group ring finger 5a)
- fbh1 (F-box DNA helicase 1)
- anapc10 (anaphase promoting complex subunit 10)
- anapc4 (anaphase promoting complex subunit 4)
- pcgf1 (polycomb group ring finger 1)
- bmi1b (BMI1 proto-oncogene, polycomb ring finger b)
